GO term: enzyme-directed rRNA pseudouridine synthesis
Species: Rattus norvegicus
Database: Gene Ontology annotations
Description: The intramolecular conversion of uridine to pseudouridine during ribosome biogenesis where the enzyme specifies the site that becomes pseudouridylated without using a guide RNA.
Identifier: GO:0000455
Parent terms: is a rRNA pseudouridine synthesis
Aspect: biological process
Evidence codes: IBA biological aspect of ancestor; IEA electronic annotation; ISO sequence orthology; ISS sequence or structural similarity

Genes annotated directly (5):
- Tsr3 (TSR3 ribosome maturation factor): involved in, IBA; IEA; ISO
- Rpusd2 (RNA pseudouridine synthase domain containing 2): involved in, IBA
- Dkc1 (dyskerin pseudouridine synthase 1): involved in, ISS; ISO
- Rpusd3 (RNA pseudouridine synthase D3): involved in, IBA
- Rpusd4 (RNA pseudouridine synthase D4): involved in, IBA
